Gene list: female reproductive organ cancer
Species: Homo sapiens
Database: Harmonizome dataset DISEASES Text-mining Gene-Disease Association Evidence Scores
Description: A reproductive organ cancer that is manifested in the female genitals. This includes organs such as the ovaries, fallopian tubes, uterus, cervix, vagina and vulva. (Human Disease Ontology, DOID_120)
Set type: disease
Association: gene-disease associations from automated text-mining of biomedical literature
Measurement: association by text-mining

Genes (1645):
BRCA1, BRCA2, TP53, ESR1, WFDC2, PGR, ERBB2, PTEN, GP5, MLH1, MSH2, CDKN2A, AKT1, CDH1, EGFR, MSH6, MUC16, HRAS, VEGFA, MMP2, MSLN, CASP3, BAX, CCND1, KRAS,
PIK3CA, CSH2, BIRC5, SMUG1, FOLR1, CSH1, NRAS, CD44, ESR2, TOP1, MTOR, KRT7, MMP9, GP6, RAD51C, AFP, BARD1, PCNA, CD4, PMS2, PTGS2, MUC1, ARID1A, ERCC1, PARP1,
CDKN1A, KLK6, SGO1, RAD51, TGFB1, PLAU, ABCB1, HIF1A, ANXA5, TERT, GNRH1, MDM2, CASP8, BCL2L1, KRT20, TNFSF10, CHEK2, CLDN3, INHA, PALB2, RB1, JAZF1, WT1, FHIT, CTNNB1,
STAT3, CALB2, CD34, ALPP, ALPG, JUN, HLA-A, FOLR2, ALPL, IL2, TIMP2, IGF1, LGALS1, HLA-C, OR2AG1, CASP9, KLK10, CLEC3B, CDH2, TYMP, ERBB3, FSHR, AKT2, EIF3A, CCNB1,
GSTP1, AR, PAEP, RASSF1, CLDN4, IGF2, VEGFC, CDK2, XIAP, FN1, UBE3A, BCL2, SRC, CD86, IGFBP3, HSD17B1P1, TNF, NBPF10, MMP7, CCNE1, CYP1A1, HLA-B, CYP1B1, PAX8, AMHR2,
MKI67, KLK1, HBA1, SUZ12, FASLG, DAB2, ATM, FOXP3, EPCAM, HBA2, GSTA1, IGF1R, EPHA2, ESRRA, HLA-G, CXCL12, GSTA2, GNRH2, GPER1, XRCC2, GSTA4, GSTA3, ABCG2, TXNL1, IL6,
ALB, CSF2, HDAC9, ERBB4, IGHV3-30, B4GALT5, ZNF217, DIRAS3, FGF2, KLK5, F2, CYP19A1, SLC2A1, CDKN1B, PROM1, FOS, CTSD, PMS1, SHBG, CDX2, AKAP13, CXCL8, GSTM1, EZH2, FOXL2,
SPP1, CDK4, NCAM1, FGFR2, BMI1, NUTM2A, NOTCH1, CD24, BECN1, DACH1, NOL7, EBAG9, PLG, OPCML, TNS1, DICER1, MIR214, PPP2R1A, HSD17B2, XRCC1, PLOD2, TGFBR2, CDH13, GNRHR, RUBCNL,
PSG9, DNMT1, L1CAM, ZEB1, SPA17, IDO1, TIMP3, NANOG, PARVA, SMAD4, TIMP1, THBS1, KLK4, SLPI, XRCC3, GSTT4, GSTT1, BSG, DNMT3B, IGFBP2, FLT1, LPAR2, ENO2, NBPF8, KLRK1,
IFNA1, CHEK1, HMGA2, SMAD2, DPH1, HNF1B, DAPK1, IFT122, KDR, MSH3, TSPO, DNTT, MFGE8, CSF3, SCN10A, SKP2, HBEGF, RPS6KB1, SOX2, CSF1R, MIB1, MET, PTGS1, NTM, EIF2AK3,
DLG1, YWHAE, TYMS, HPSE, DROSHA, LEP, FGF1, HPR, MTHFR, MIR100, COL18A1, HSPA4, ACTG1, IL1A, PTGER4, ACTB, KLK7, ETV4, HSD3B1, TWNK, SPINK1, CD247, IGFBP1, SEBOX, SYP,
HNF4A, HOXA11, ERCC2, SCGB2A1, IL1B, MMP14, NACC1, REEP5, SFRP4, RMI2, MCM7, F8, CTSB, CDC42SE2, HOXA10, LNPEP, WWOX, HP, ESRRG, BUB1B, LMX1A, CALD1, AREG, KRT19, KLK8,
INS, THEMIS2, ZHX2, GAPDH, PAX1, LAP3, TFPI2, MTA1, CDK1, TRHDE, ID1, CA9, EMSY, EEF1A2, H3-7, HSP90AA1, SFRP1, ST6GAL1, H3-3B, H3-3A, GADD45A, DIABLO, MRPL36, TG, RAB25,
PPP2R1B, TCEAL7, TOP2A, FILIP1L, MEAF6, EDNRA, KRT8, ETV5, PRSS8, H2AX, TWIST1, GPC3, CSF1, HSD17B1, KRT5, TGFB2, MIR145, MAP2K4, CDK12, BRIP1, AURKA, ABCC3, MAPK3, PAK1, BST1,
OCIAD1, PHF13, MMP1, MICA, TF, PIP5KL1, NUTM2B, ETS1, SULF1, ANXA2, MCAM, CHFR, COL4A5, CXCR4, KLK3, AURKB, ANGPT1, AHR, MIR203A, VCAN, SULT1E1, IL10, ERV3-1, WNT5A, PIWIL1,
RARB, CCNA1, KLK13, YY1, ONECUT3, EZR, SLC10A2, COMT, FSCN1, PDPN, CTLA4, MIR21, HIC1, YBX1, AKR1C3, NME1-NME2, RAD50, JPT1, NME2, ST14, TAP1, CUZD1, EMP2, STK11, FBXW7,
CADM1, MMP26, DNMT3A, EPB41L3, SFN, PHB1, PLXNA3, RMI1, ANXA4, KRT14, CHAD, AMBP, POLD1, BUB1, CD68, BRMS1, TMCC1, NOTCH4, BRMS1L, KRT18, FGF3, RSF1, POLE, EIF4EBP1, NBR1,
NOTCH3, ADRM1, MCRIP2, NME1, NBR2, SRSF1, STARD7, NR5A1, TICAM2, MYC, ANGPT2, TOPBP1, SMAD3, ILK, PRRC2A, UBE2C, CAV1, B2M, HLA-DPB2, SOX1, PAX2, LRIG2, RRM2, FGF7, ARL17B,
CSN1S1, TGFB3, STIP1, GRN, CHGA, CLDN7, LRIG1, VDR, FOXM1, LGALS3, TSG101, MTDH, CDAN1, ID3, KLK14, PKM, EDN1, DAP, KRT4, RBM3, PKN1, YTHDC1, DKK3, MTMR12, BCL2L11,
SOD2, SP1, RNASEH2A, KPNA2, AKT3, PUM1, PTHLH, AKTIP, MNX1, FST, AKR1C1, GIPC1, GALT, ZNF350, CTSL, LGALS7, LCK, FOXO1, ABCC1, TTR, S100P, RPSA, FASN, OGFR, DHFR,
ERCC5, MID2, POGLUT1, CD82, E2F3, CREB1, CCL2, SDC1, TGFBR1, SULT2A1, MUC4, PCCA, GH2, EPM2A, CREM, IL3, E2F4, HPN, DNAJC15, FTH1, CDKN1C, MYBL2, PTN, HSD17B6, RABAC1,
CTDSP2, LOX, CDK6, GLB1, TP73, ITIH4, UBE2S, PDCD4, CD40, ABCF2, SIX1, SEMA4D, STAT1, B3GAT1, FTL, SNCG, TRIM27, CD80, ABCC2, KLK11, TLR9, HSP90B1, NR0B1, CDC25C, ALCAM,
CRP, SFRP5, HK2, BNC2, CDCA8, MAGED2, PIP5K1C, HGFAC, JAG1, SST, FUT4, MUC5B, ARID3B, ENG, PDGFRB, GLI1, AXIN2, MRE11, TWIST2, SLC46A2, CEACAM5, ICAM1, RBBP8, EEF1A1, CAPS,
ESRRB, BAG1, ZEB2, ARSH, LHCGR, PIP5K1A, KISS1, LAPTM4B, ALDH1A1, TBP, GZMB, GCH1, EIF5A, CHMP4C, RBP1, MIR22, KRT10, SPARC, PEG3, EIF5A2, PELP1, CD163, PRKDC, CHTF18, PHF1,
SLC31A1, HOXB7, IL2RA, MACC1, CASP5, OVGP1, JAK2, FANCF, PIWIL2, FOSL1, GPR45, FUT2, HDAC1, PDGFRA, CTCFL, ETS2, MCM3, FANCD2, CDC25A, GRAMD1B, CALR, MLH3, EPHB4, HGS, LYVE1,
TLR3, BABAM1, NKX2-1, LRG1, TRIM25, SPAG9, MIR146A, LIN28B, MIR31, BIRC2, CD79A, SNAI1, TNFRSF10B, CD46, MYD88, PRL, KLF9, MLANA, C1QBP, HIPK3, APOA1, STS, PGF, MVP, SERPINE1,
ERCC4, NUDCD1, BOC, NRP1, HPGDS, UIMC1, PLAGL1, PRKN, FLT4, HAS3, GDF15, AFM, PIP, PEBP1, RAD52, SLC16A3, ZNF675, CTSS, DYRK1B, CYP2C8, SKIL, BMP4, ROCK1, THBS2, HMGA1,
SOX17, FGFR1, CTCF, MCM5, AMH, EGR1, HSPE1, CD276, GRP, TPX2, KITLG, SPON2, PSMC3IP, IFNB1, CGGBP1, RBL2, PTPA, BIRC3, BTN3A2, CXCR2, UBA52, RCC1, CA12, FRAT1, CASP7,
MIR130B, CTSC, AQP8, ANG, STMN1, APAF1, NDC80, HAS2, MGAT5, PPARG, PRDX3, TP63, XPC, PPM1D, CD9, CAPG, LTF, ATAD3A, TNC, SPINT1, TFRC, GPX4, PCBP1, DOC2B, HDAC3,
MYNN, POU5F1, SRY, PRF1, LUM, PXN, WNT10B, KRT13, DPH2, GET4, GUSB, AMER1, DKK1, GSK3B, MBTPS1, ZFYVE9, MIF, TLR4, EPO, NCR2, FBLN1, CYP1A2, XPA, IFNA2, CCNB2,
MC1R, MCM2, GPX3, MDK, DLL1, GPX1, NKX6-1, ABCA9, HNRNPA1, DEFB129, PAGR1, FOSB, TPM4, OSMR, ITGA2, EFNA1, MMP3, HSPD1, MAP4, CCL18, GSTM2, AHRR, MIR15B, WNT7A, TNFRSF1A,
AKNA, GREB1, LEPR, RRAS, LCN2, GPX5, MSN, EZHIP, HES5, TNFAIP8, SRSF3, CCND3, DESI2, CALCA, CHMP2A, LARS1, CALM1, F2R, GBGT1, NEK2, ZNF35, CCNA2, GAGE1, AGR2, PLK1,
BEX4, IFFO1, TCEA3, ZNF654, PRR15L, MSL1, ZNF695, H2BC15, E2F5, ABCA8, RPL4, STAR, ABCA6, ZNF582, CCNG1, BCCIP, HSPA9, CARD17P, FAF1, AKAP3, TENT4A, CCR7, TCEA1, TGM2, CDC20,
PIP5K1B, CDC42, F3, SALL4, PINX1, HTRA1, HOXA9, MUC2, ROCK1P1, BARX2, CIP2A, FADD, SSTR2, SMARCA4, GJA1, CALM3, IRF1, GNB1L, CALM2, ACTN4, JAK1, IL4, PPM1A, TRPC6, SMARCA5,
CYP17A1, PPIA, XRCC6, LY6G6E, USP16, PRR34, CHERP, VWA3A, PRIM2, MRTO4, PAQR5, ERAP1, CLASP1, ZNF614, PCDHB3, ATP13A3, UBL4B, THOC7, FOXD4L4, C3orf38, BAGE2, RPL10L, PGRMC1, SYNE1, PHF5A,
PIWIL3, UPK3A, ST3GAL4, MAPK1, MFAP5, NR2F2, FRZB, CD226, ZNF184, UBE2K, REL, ENPP2, CCR2, CTNND1, CTBP2, TEAD4, CLDN1, TNFRSF18, TAGLN, HGF, SLC5A5, POR, UGT1A6, CD59, GAGE12I,
DYNC1I2, ZNHIT2, PIK3CB, ESCO1, HOXD9, MIR187, SPRY4, CGB8, IGFBP5, SCGB1A1, GNG5, MOSPD1, NES, ENO1, MAGEA3, PRDX1, SLC5A7, TMPRSS3, NR3C1, NDUFS7, PSME1, CGB3, POLI, TOP3A, SLC39A10,
UGT1A1, CCND2, TRMT1, ERVW-1, RGS10, IGFBP6, CXCL1, PTER, SPON1, TUBA1A, HLA-DQB1, EIF4E, ORM1, NSD2, PPP1R1C, ELAVL1, GH1, GNRHR2, PYGO2, CAT, IGLV2-8, TACC3, ID4, ST3GAL1, PTTG1,
NASP, PIK3R1, ITGB3, SFRP2, POMC, PIDD1, MIRLET7B, POSTN, SLC7A5, ITGB1, CEACAM1, RFC4, SERPINC1, TNFRSF21, LRIG3, HIPK2, VIM, PIK3CG, WNT1, CCR5, KRT32, MROH8, EXOSC7, ANXA8L1, RUNX3,
SCGB1D2, PEG10, CGB1, TRIM42, ZC3H7B, DLX4, KLK15, TK1, HLA-DQB3, ADAM17, ROBO1, LEF1, CT55, MGAT4A, INSR, SCGB2A2, NPTX1, DCK, HSD3B2, XPO1, MMP10, MPIG6B, HES4, JUND, ANPEP,
CLIC4, AGR3, ZIC4, RPS6, RHOB, GSTM3, ALG11, NFYA, CFLAR, LGR5, EPHX1, NF1, B4GALT6, CARTPT, MBTD1, CXCL10, IRS1, CPM, HYAL1, CTRL, KIT, EPHB2, KISS1R, ZNF91, IHH,
ACP3, CLIC3, MIRLET7E, RALA, CDH5, HS3ST2, COPZ2, RNASEK, PRICKLE4, SLC16A14, CP, BAG3, PPP4C, NKD1, FGFR3, POLR2E, SOHLH2, CGA, ZNF10, ULBP2, GRPR, EEF1G, TOPAZ1, TMC6, GTF2A1,
ZNF77, CHD4, SYDE1, SERPINA4, RNF183, PCDH10, PIK3R2, FGF4, APPL1, ANGPT4, SULT1A1, VGLL3, NBN, MAP2, RAB21, VEGFB, CDH6, CD58, DDIT3, CASP4, TGFBR3, MGP, PCSK6, PROK1, MAP3K4,
UTF1, MAL, ANXA3, ITGB4, GALNT1, DCN, VOPP1, GPR68, SERPINB5, GGT1, AQP5, CCR1, RRM1, ITGB8, FURIN, PRIMA1, TRGV7, TRGV2, TRGV8, TUT7, ARID3C, IGKV1D-13, DUSP13B, BHLHE41, TRGV11,
YAP1, TNFRSF10A, MICB, GATA4, SERPINB4, TBX1, MTX3, CD83, IVL, RNASET2, GRB2, HTR3A, KLF4, JAM3, MX1, NUF2, SERPINB11, MCM6, HDAC2, ECT2, SERPINB12, ZNF671, CDKN2B, PSMB9, RCN2,
VASH2, DDX53, RAC1, ABCC4, GSC, LHX9, DFFA, CLPTM1L, SMAD7, TNFSF9, NOL4, RPL39L, ADM, VASH1, EPHB1, S100A9, CSK, NR5A2, LGALS3BP, MIR96, ILF3, DOCK1, TCF4, PRDX2, CD99,
DNAH8, CSE1L, GNB1, ABO, IFITM1, PAK4, PLAAT1, LGALS7B, HBB, H2AC14, H2AC7, H2AZ2, ARHGEF1, H2AB2, CRABP1, CD69, H2AB1, MACROH2A2, XRCC5, CLSPN, ICAM3, CASP2, ENDOG, H2AJ, H2AC12,
MAPT, MTSS1, NUCLEOLIN, SERBP1, SOCS3, ADIPOR2, USP36, SLC16A4, UNC93A, STAT5B, EPHA1, C1D, ITIH3, MECOM, H2AC17, PPP1R15A, DUSP5, HOXC10, BAG4, WEE1, BAD, NID1, KRT6C, MAPK8, TCEAL2,
TMCO5A, CDKN2D, ZNF200, G0S2, BIK, NOM1, PTPN13, CD19, PARP3, CD1C, CYP3A4, CD55, KRT17, RUVBL1, ATG12, ATP11B, ENDOU, HDAC4, H2AC8, H2AC4, CXCL14, NCOA1, RELA, IMPDH2, THY1,
RAC3, SCGB1C1, MIR192, DPYD, SNAI3, ITGA5, H3-4, LGALS4, TUSC3, PTH, RGCC, DDX1, CLU, PARP4, NDUFS3, RPS12, H2AC11, TPD52, SLC46A1, MUC13, RFC3, CYGB, MEGF6, CILK1, AQP1,
NCOA3, UBR5, PIK3IP1, CXCR1, NDRG1, SRD5A2, AIFM2, PHF20L1, ARMCX1, C19orf33, SLC2A14, EP300, MTR, PPP1CA, CCL5, HBD, HLA-DQA1, CD274, BTG3, TMEM87B, INSC, TACC1, PLIN3, PDCD1, EGFL6,
SIPA1L1, SLC29A2, BRD7, CACNB4, OSCP1, PER1, SMARCE1, CDC6, ADAM19, LAMP1, PDGFB, APOA4, CCL3, AGO2, TGFBI, ENOX2, VPS11, PTPN11, BCL2L2, FGF20, EPS8, MED7, RYK, PI3, NCOA2,
KLF6, RARS1, TCEA2, STARD5, SULT6B1, SPC25, NDUFA13, WNT2B, PPP4R3A, NEU2, SAA4, HSD11B2, DKK4, RPS6KA4, TENT4B, EIF4A1, ITGA1, RET, ADIPOR1, WIF1, LRRC3B, GGT2P, NFKBIA, RBMS1, MACROH2A1,
ADIRF, CLIC1, CSTA, STC1, DPP4, IP6K2, POU5F1B, CTAG2, FLNA, UBL3, HES6, CYP2D7, THRA, ABRAXAS1, STMN3, TFDP3, PIWIL4, PPIG, CTNNBIP1, MAP3K20, JAK3, MUTYH, SEMA3F, ANXA1, IRS4,
JAG2, BAK1, MAPK14, FGF16, TEN1, ZDHHC3, UTP14A, TRAF3IP3, ATRAID, ANKRD22, RAD51D, HDAC6, TAFA4, SNX7, TLR8, CDKN3, ARHGDIB, IL1RN, USP15, KIF25, FBXW8, NFIA, SNAI2, SDC4, ATF3,
TFF3, PPEF1, FASTKD1, RXFP3, GAL3ST1, NOL6, CYP2D6, ARMCX2, MYB, AXL, NR1I2, ANXA6, MIR222, HNRNPDL, AXIN1, HID1, PKLR, FOXP1, IGFBP7, ABCA5, GAL3ST3, CATSPERZ, PIK3R4, CFL1, SLC22A16,
LDHA, CRHR2, FZD5, HMGB1, CCN1, PZP, ITGAV, BPIFC, SLC39A6, EPS8L2, DNAJC9, CSAG3, CSAG2, MBD4, PAXIP1, POLD2, EEF1A1P6, PTAFR, GPC1, INTS1, BMP2, S100A2, AGTR1, BEX3, NCR1,
HOXB4, XPO7, MCM4, SPDEF, DUSP6, NFIB, RAB5A, LDOC1, CRABP2, ARL6IP1, GALNT7, GATA3, LMBR1L, LYZ, PUF60, FRAT2, ODC1, ANKRD6, TAGLN2, CPEB3, MRPL23, PDYN, SERPINA1, HEPHL1, MTHFD1,
SOCS2, HEATR6, SLC45A2, ZKSCAN7, RRH, MIR93, LRRC38, KIF14, HLA-DRB1, CLDN11, KAT2A, SAA1, OSM, SPOCK2, HNRNPA2B1, HNRNPC, COL11A1, TSC2, UBE2H, SMARCA2, HTRA2, CRY2, HLA-DRB4, SRMS, ASCL2,
CUEDC1, PAIP1, ITIH1, SIGLEC9, SPC24, EED, TOP2B, GSTO2, KLF10, KIF3B, TIA1, GPR4, SERTAD1, PDCD1LG2, RHOA, COL15A1, BLCAP, PSMD8, APRT, CTBS, PPP1R13B, PRSS1, RTN4R, NXPH2, OAT,
HNRNPD, SHH, THBD, MZF1, CDKN2C, PPP1R13L, NHERF2, AP1AR, ULBP1, USP2, PIK3C2B, RRS1, MAGEA4, ANXA11, ZNF419, STAT5A, PEBP4, PNPLA1, TPH1, CLDN6, SERPINB1, IFI30, ARRB1, TCL1A, EREG,
CCNE2, ARHGAP32, CYP2E1, RASA1, HPD, DECR1, GART, DES, SLC12A7, TKTL1, HOXC6, RNASEL, TARS1, FANCA, AQP3, CYP27B1, CASP6, IL21, PGRMC2, WNT11, PYY, KIFC1, LIG4, LIMK1, SDC2,
PPME1, SLC1A5, ITIH2, SPAM1, PTPRR, NUP210, ZXDA, MORF4L2, SLC49A3, MGAT4B, SLC36A1, WDR1, POU4F1, IGF2BP3, NDUFS6, TRO, IMP3, RPS6KC1, GPR101, TXN, RSRP1, BST2, GLO1, MMP11, ITGB6,
KLKP1, CEACAM6, CCN2, NCOR1, NFKB1, RASSF2, RPS6KA2, DLL4, BMPR1B, TAF1, HEXA, SLC29A1, GDF9, AKR1B10, AGO3, ZMYND8, KIAA1217, GREM1, ANKRD30A, XAGE1B, SERPINB3, BNIP3, ECHDC1, RPLP0, AMY1C,
AMY1A, AMY1B, JPH4, HLTF, SLFN11, PRB2, HELZ, OGDHL, PDGFD, SURF6, ELP1, HSPA14, MAP2K1, PTPRC, ASTL, EGFL7, AKAP4, MLKL, HOXB13, ITGB7, EMX2, MRPL1, NUP54, CRHR1, TMEM97,
AIFM1, PRSS21, KEAP1, NFE2L2, MIR183, GAB2, POLK, AEN, RGS17, PCLAF, RGS19, RECK, TOX3, AKR1C4, HAS1, PTCH1, NYNRIN, PTPN12, PPBP, ERH
